Organism: Aspergillus nidulans FGSC A4
Source: Gene Ontology annotations
Aspect: cellular component
Evidence codes: IBA biological aspect of ancestor

Genes annotated directly: part of, IBA (4):
- ANIA_01453 (protein depA)
- ANIA_03178 (protein sds3)
- ANIA_01546 (transcriptional regulator SIN3)
- ANIA_00430 (putative Sin3 complex subunit (Stb2))

Further genes annotated to more specific terms (7):
ANIA_07300, rpdA, ANIA_01375, ANIA_08187, ANIA_05570, eaf3, ANIA_04694

GO term: Sin3-type complex
Any of a number of evolutionarily conserved histone deacetylase complexes (HDACs) containing a core consisting of a paired amphipathic helix motif protein (e.g. Sin3p in S. cerevisiae, Pst1 in S. pombe or Sin3A in mammals) at least one class I histone deacetylase (e.g. Rpd3p in S. cerevisiae, Clr6 in S. pombe, or HDAC1 and HDAC2 in mammals), and at least one WD40 repeat protein (e.g. Ume1p in S. cerevisiae, Prw1 in S. pombe, or RbAp46 and RbAp48 in mammals). These complexes also contain a variable number of other proteins that direct histone binding, DNA binding, or add other functionality to the complex.
Identifier: GO:0070822
Parent terms: is a histone deacetylase complex; part of nuclear chromosome; part of chromatin
Child terms with annotated genes: Rpd3S complex (3); Rpd3L complex (6)
